OLFM1 (Homo sapiens): relations recorded in MSigDB transcription factor motif sets

OLFM1 has its expression controlled by AR; ATF3; ELK1; ETS1; ETS2; FOXO4; HOXA9; MEIS1; NF1; PDX1; SOX9; SRY.